myricetin
Homo sapiens, Harmonizome dataset CTD Gene-Chemical Interactions

A hexahydroxyflavone that is flavone substituted by hydroxy groups at positions 3, 3', 4', 5, 5' and 7. It has been isolated from the leaves of Myrica rubra and other plants. (Chemical Entities of Biological Interest Ontology, CHEBI_18152)

Link: http://ctdbase.org/detail.go?type=chem&acc=C040015
Set type: chemical
Association: gene-chemical associations by manual literature curation
Measurement: association by literature curation

Genes (59):
ABCC1 ABCC2 AFP ALB ARHGDIB BAX BCL2 CASP3 CASP9 CAT CCNB1 CDKN1A COMT CTNNB1 CYCS CYP1A1 CYP1B1 DNMT1 EGF EGLN1 FN1 G6PD HGF HIF1A HMGCR
HMOX1 HRAS IL6 IRS1 IRS2 LCAT LPL LTF MAP2K1 MAPK1 MAPK3 MAPK9 MET MMP9 MYC NFE2L2 PARG PARP1 PPARA PTGS2 RELA RPS6KA1 SIRT1 SLC2A1 SLC2A2
SREBF1 SREBF2 TGFB1 TNF TOP2A TP53I3 TP63 TP73 VEGFA
